protein binding (part 18 of 61)
Homo sapiens, Gene Ontology annotations

Binding to a protein.

Identifier: GO:0005515
Synonyms: protein amino acid binding
Parent terms: is a binding
Child terms with annotated genes: SNARE binding (98); opsonin binding (21); complement binding (25); farnesylated protein binding (1); G-protein alpha-subunit binding (31); fibronectin binding (29); p53 binding (71); opsin binding (5); dystroglycan binding (12); signaling receptor binding (1356); calmodulin binding (123); lamin binding (17); profilin binding (12); beta-catenin binding (105); cytoskeletal protein binding (962); transcription factor binding (592); Wnt-protein binding (31); growth factor binding (128); enzyme binding (2112); protein domain specific binding (603); cytokine binding (142); clathrin binding (47); cyclin binding (32); hemoglobin binding (9); GTP-dependent protein binding (24); beta-2-microglobulin binding (11); kininogen binding (2); heat shock protein binding (133); translation initiation factor binding (33); G-protein beta-subunit binding (24); G-protein gamma-subunit binding (2); haptoglobin binding (2); ubiquitin-like protein binding (112); copper-dependent protein binding (2); GTPase activating protein binding (12); apolipoprotein binding (18); very-low-density lipoprotein particle binding (5); inhibin binding (4); nodal binding (6); co-receptor binding (13); histone binding (172); identical protein binding (2226); X11-like protein binding (1); ATP-dependent protein binding (7); SMC family protein binding (1); laminin binding (25); proteoglycan binding (40); angiostatin binding (4); phosphatidylinositol 3-kinase binding (27); insulin binding (5); insulin receptor substrate binding (13); transmembrane transporter binding (148); S100 protein binding (14); alpha-catenin binding (11); gamma-catenin binding (12); dynein light chain binding (9); dynein heavy chain binding (14); dynein intermediate chain binding (37); TRAIL binding (5); SMAD binding (79)
Aspect: molecular function
Further genes annotated only to more specific terms: 1014
Evidence codes: IDA direct assay; IMP mutant phenotype; IPI physical interaction; ISS sequence or structural similarity; TAS traceable author statement

Genes annotated directly, continued:
- UBA3: enables, IPI with NAE1 PMID:10722740; IPI with UBE2M PMID:15361859; IPI with UBE2M PMID:15694336; IPI with RAD23B PMID:16712842; 12 more
- HLA-G: enables, IPI with KIR2DL4 PMID:10190900; IPI with COPB1 PMID:11520457; IPI with COPB1 PMID:12582157; IPI with CD8A PMID:12853576; 15 more
- OR7A17: enables, IPI with CYSRT1 PMID:32296183; IPI with KRTAP11-1 PMID:32296183
- ERICH2: enables, IPI with SDCBP PMID:25416956; IPI with MACROH2A1 PMID:25416956; IPI with UniProtKB:Q7L2V5 PMID:25416956; IPI with MACROH2A1 PMID:32296183; 2 more
- ASB12: enables, IPI with CUL5 PMID:16325183; IPI with RNF7 PMID:16325183; IPI with HGS PMID:32296183; IPI with EPHB6 PMID:32296183; 5 more
- PGK1: enables, IPI with GAPDH PMID:20392205; IPI with PCNA PMID:20849852; IPI with PCNA PMID:26030842; IPI with HDAC3 PMID:26356530; 7 more
- COA4 (cytochrome c oxidase assembly factor 4 homolog): enables, IPI with COX11 PMID:33961781
- RBP4: enables, IPI with UniProtKB:B7ZS96 PMID:11080066; IPI with UniProtKB:O55245 PMID:12228058; IPI with UniProtKB:O55245 PMID:21777382; IPI with TTR PMID:21777382; 4 more
- ADRA2A: enables, IPI with APLP1 PMID:16531006; IPI with ADRA2C PMID:16605244
- CPLANE2 (ciliogenesis and planar polarity effector complex subunit 2): enables, IPI with FUZ PMID:16189514; IPI with IMPDH2 PMID:25416956; IPI with IMPDH2 PMID:32296183; IPI with RND3 PMID:32296183; 4 more
- ENKUR: enables, IPI with CFAP45 PMID:32296183; IPI with UniProtKB:A0A6Q8PF08 PMID:32814053; IPI with HTRA2 PMID:32814053; IPI with PRKN PMID:32814053; 9 more
- SERINC3: enables, IPI with PEX1 PMID:32814053; IPI with WFS1 PMID:32814053; IPI with GRN PMID:32814053
- PPP1R15A: enables, IPI with PPP1R1A PMID:11564868; IPI with PPP1CA PMID:15231748; IPI with CTBP2 PMID:21988832; IPI with PPP1CA PMID:26095357; 2 more
- ZCRB1: enables, IPI with PEX1 PMID:32814053; IPI with WFS1 PMID:32814053; IPI with HSPB1 PMID:32814053
- XCL2 (X-C motif chemokine ligand 2): enables, IPI with KRTAP10-9 PMID:25416956; IPI with NOTCH2NLA PMID:25416956; IPI with CCL5 PMID:28381538; IPI with CXCL12 PMID:28381538; 1 more
- SETD3: enables, IPI with PCNA PMID:26030842
- LMAN1: enables, IPI with MCFD2 PMID:16304051; IPI with ERP44 PMID:17805346; IPI with MCFD2 PMID:17971482; IPI with SURF4 (occurs in endoplasmic reticulum-Golgi intermediate compartment) PMID:18287528; 11 more
- TMEM216: enables, IPI with TMEM107 PMID:26595381
- TAF13: enables, IPI with TAF3 PMID:11438666; IPI with MTUS2 PMID:25416956; IPI with MTUS2 PMID:31515488; IPI with MTUS2 PMID:32296183; 3 more
- RHOBTB2 (Rho related BTB domain containing 2): enables, IPI with CUL3 PMID:15107402; IPI with HSP90AA1 PMID:26517842; IPI with HSP90AB1 PMID:26517842; IPI with MSI2 PMID:27941885; 1 more
- SEC13: enables, IPI with NUP98 PMID:15146057; IPI with NUP107 PMID:15146057; IPI with NUP160 PMID:15146057; IPI with NUP37 PMID:15146057; 35 more
- DRD2: enables, IPI with FLNA PMID:10692483; IPI with KCNJ6 PMID:12297500; IPI with KCNJ5 PMID:12297500; IPI with KCNJ3 PMID:12297500; 3 more
- PRG2: enables, IPI with PAPPA PMID:12421832; IPI with PAPPA PMID:7685339
- ZNF638: enables, IPI with DNM2 PMID:32814053; IPI with GDAP1 PMID:32814053
- TBKBP1: enables, IPI with TBK1 PMID:14743216; IPI with IKBKE PMID:17568778; IPI with TBK1 PMID:17568778; IPI with APBA3 PMID:21903422; 9 more
- IFNA8: enables, IPI with GPR152 PMID:32296183
- PARD6A: enables, IPI with CDC42 PMID:10934474; IPI with UniProtKB:P60766 PMID:10954424; IPI with PRKCI PMID:11257119; IPI with PARD3 PMID:11257119; 33 more
- TFAP4 (transcription factor AP-4): enables, IPI with GEM PMID:16924111; IPI with TP53 PMID:19505873; IPI with SP1 PMID:19505873; IPI with HMGB1 PMID:19505873; 24 more
- CKM: enables, IPI with MYOM1 PMID:12972258; IPI with MYOM2 PMID:12972258; IPI with ASB9 PMID:21516116; IPI with ASB9 PMID:25416956; 8 more
- HLA-B: enables, IPI with LILRB2 PMID:12853576; IPI with KIR2DL3 PMID:19858347; IPI with KIR2DS4 PMID:19858347; IPI with LILRB2 PMID:24018270; 5 more
- PLEC (plectin): enables, IPI with COL17A1 PMID:12482924; IPI with TOR1A PMID:18827015; IPI with ITGB4 PMID:19242489; IPI with DST PMID:19932097; 7 more
- CYB5R2: enables, IPI with TRIP13 PMID:16189514; IPI with PSMC6 PMID:25416956; IPI with GOLGA2 PMID:25416956; IPI with TRAF2 PMID:25416956; 15 more
- TRAF3IP3: enables, IPI with STRN PMID:18782753; IPI with STRN3 PMID:18782753; IPI with STRIP1 PMID:18782753; IPI with SIKE1 PMID:18782753; 64 more
- USP48: enables, IPI with TARDBP PMID:32814053
- OGN: enables, IPI with CRK PMID:17474147
- RUFY3: enables, IPI with PAK1 PMID:25766321; IPI with CAPN3 PMID:32296183; IPI with RAB33A PMID:32296183; IPI with ABI3 PMID:32296183; 1 more
- ZRANB2: enables, IPI with AKAP17A (occurs in nucleus) PMID:16982639; IPI with ARRB2 PMID:17620599; IPI with ARRB1 PMID:17620599; IPI with LRRK2 PMID:23075850; 2 more
- DAZAP2: enables, IPI with DAZ2 PMID:10857750; IPI with DAZ4 PMID:10857750; IPI with DAZL PMID:10857750; IPI with DAZ1 PMID:10857750; 221 more
- DEFB106A: enables, IPI with CCR2 PMID:23938203
- IRF3: enables, IDA (has input EP300; has input CREBBP) PMID:10920266; IPI with TBK1 PMID:15841462; IPI with CREBBP PMID:16154084; IPI with GRIP1 PMID:16362036; 37 more
- MCM2 (minichromosome maintenance complex component 2): enables, IPI with MCM10 PMID:11095689; IPI with AKAP8 (occurs in nucleus) PMID:12740381; IPI with MCM3 PMID:15232106; IPI with MCM5 PMID:15232106; 64 more
- RAB27B: enables, IPI with MLPH PMID:15357836; IPI with CAV1 PMID:19706440; IPI with DHPS PMID:25416956; IPI with SYTL5 PMID:25416956; 14 more
- ANKRD46: enables, IPI with SHISA3 PMID:32296183; IPI with BSCL2 PMID:32296183; IPI with TMPRSS2 PMID:32296183; IPI with GPR42 PMID:32296183; 54 more
- TUBA1B: enables, IPI with SNCA PMID:11698390; IPI with UniProtKB:Q8AZK7 PMID:18457437; IPI with TUBB3 PMID:24021646; IPI with AGTRAP PMID:25416956; 5 more
- TDG: enables, IPI with SUMO1 PMID:15959518; IPI with NCOA1 PMID:16282588; IPI with SUMO2 PMID:16626738; IPI with SUMO1 PMID:16763556; 15 more
- SEC63: enables, IPI with UniProtKB:P97346 PMID:21251912; IPI with UniProtKB:Q6FHY5 PMID:26871637
- AGBL2: enables, IPI with RARRES1 PMID:21303978; IPI with KIF11 PMID:21303978; IPI with MAPRE1 PMID:21303978; IPI with NDUFB7 PMID:32296183; 1 more
- PF4: enables, IPI with APOH PMID:19805618; IPI with CCL21 PMID:28381538; IPI with CXCL11 PMID:28381538; IPI with CCL25 PMID:28381538; 18 more
- SMIM12: enables, IPI with PRPF40A PMID:32814053; IPI with LAMP2 PMID:32814053; IPI with SH3GLB1 PMID:32814053
- TBR1: enables, IPI with FOXP1 PMID:30250039; IPI with PRKN PMID:32814053; IPI with APP PMID:32814053; IPI with SNCA PMID:32814053; 3 more
- GREM1: enables, IPI with YWHAH PMID:16545136; IPI with KDR PMID:20660291; IPI with GREM1 PMID:27036124; IPI with KRTAP12-2 PMID:32296183; 1 more
- GOT1: enables, IPI with EGFR PMID:20029029; IPI with EGFR PMID:31980649; IPI with EGFR PMID:35512704; IPI with BRAF PMID:35512704
- SPRED1: enables, IPI with PPP1CA PMID:15231748; IPI with PPP1CA PMID:19389623; IPI with CDKN1A PMID:21900206; IPI with PPP1CA PMID:22321011; 445 more
- CLPTM1L: enables, IPI with KCNF1 PMID:32296183
- MSH5: enables, IPI with MSH4 PMID:16397227; IPI with ABL1 PMID:16397227; IPI with ABL1 PMID:19442657; IPI with MSH4 PMID:22401567; 11 more
- KLHL7: enables, IPI with CUL3 (occurs in perinuclear region of cytoplasm) PMID:21145461; IPI with CUL3 (occurs in perinuclear region of cytoplasm) PMID:21828050; IPI with CUL3 (occurs in perinuclear region of cytoplasm) PMID:30190310; IPI with VHL PMID:32814053; 2 more
- NUAK1: enables, IPI with USP9X PMID:16306228; IPI with LATS1 PMID:19927127; IPI with PPP1CB PMID:20354225; IPI with TP53 (occurs in nucleus) PMID:21317932; 4 more
- LBX2: enables, IPI with CDK9 PMID:32296183
- NUB1: enables, IPI with AIPL1 PMID:12374762; IPI with UBD PMID:14757770; IPI with UBD PMID:16707496; IPI with SF3B4 PMID:25416956; 3 more
- SIKE1: enables, IPI with TRAF3IP3 PMID:18782753; IPI with STRN3 PMID:26496610; IPI with STRN3, SLMAP PMID:30622739; IPI with CBFA2T2 PMID:32296183; 11 more
- PI4K2A: enables, IPI with UniProtKB:Q8R015 PMID:21998198; IPI with UniProtKB:Q91WZ8 PMID:21998198; IPI with ITCH PMID:23146885; IPI with WASHC5 PMID:23676666
- MRPL36: enables, IPI with CIDEB PMID:32296183
- MPHOSPH10: enables, IPI with IMP4 PMID:12655004; IPI with IMP3 PMID:12655004; IPI with PPP1CA PMID:15231748; IPI with PPP1CA PMID:19389623; 9 more
- ARK2N: enables, IPI with UniProtKB:G2XKQ0 PMID:25416956; IPI with SUMO1 PMID:25416956; IPI with SUMO1 PMID:32296183; IPI with RNF4 PMID:32296183; 7 more
- FBXO25: enables, IPI with ACTB PMID:20473970; IPI with SKP1 PMID:20473970; IPI with SKP1 PMID:32296183; IPI with NDUFV1 PMID:32814053
- FLG: enables, IPI with KLK5 PMID:23629652
- ALKBH7: enables, IPI with KIAA1217 PMID:32296183; IPI with CENPN PMID:32296183; IPI with B9D2 PMID:32296183; IPI with CIMIP1 PMID:32296183; 1 more
- EIF3D: enables, IPI with PHLDA1 PMID:11369516; IPI with EIF3B (occurs in cytoplasm) PMID:18599441; IPI with EIF3E PMID:18599441; IPI with EIF3B (occurs in cytoplasm) PMID:18628297; 32 more
- MICALL1: enables, IPI with EHD4 PMID:19864458; IPI with EHD1 PMID:19864458; IPI with EHD1 (occurs in tubular endosome) PMID:19864458; IPI with EHD3 PMID:19864458; 12 more
- DNAJC14: enables, IPI with SARNP PMID:28514442; IPI with SARNP PMID:33961781
- TNS2: enables, IPI with ERBB2 PMID:16273093; IPI with ERBB3 PMID:16273093; IPI with CAV1 PMID:16951145; IPI with DLC1 PMID:17190795; 93 more
- TMEM17: enables, IPI with YIF1A PMID:26638075; IPI with SDCBP PMID:32296183; IPI with YIF1A PMID:32296183; IPI with EHHADH PMID:32296183; 1 more
- GPR160: enables, IPI with PRKCA PMID:32814053; IPI with YWHAG PMID:32814053; IPI with SETDB1 PMID:32814053; IPI with LMO3 PMID:32814053; 3 more
- SGPL1: enables, IPI with STING1 PMID:21903422; IPI with UniProtKB:A5PKU2 PMID:32296183; IPI with TSPAN4 PMID:32296183; IPI with AQP9 PMID:32296183; 30 more
- CCL26: enables, IPI with CCL21 PMID:28381538; IPI with CXCL11 PMID:28381538; IPI with CXCL14 PMID:28381538; IPI with PF4 PMID:28381538; 10 more
- NCR2: enables, IPI with TYROBP PMID:10049942; IPI with TYROBP PMID:14707061; IPI with PCNA PMID:22021614; IPI with KMT2E (occurs in cytoplasm) PMID:23958951
- NUDT5: enables, IPI with PARG PMID:27257257; IPI with PPAT PMID:28514442; IPI with COX5B PMID:32296183; IPI with GORASP2 PMID:32296183; 1 more
- NPM1: enables, IPI with TP53 PMID:12080348; IPI with TP53 (occurs in nucleus) PMID:12080348; IPI with NOP2 PMID:12080348; IPI with EIF2AK2 PMID:12882984; 89 more
- RXRG: enables, IPI with RARA PMID:16189514; IPI with UniProtKB:Q91XC0 PMID:20133701; IPI with RARA PMID:20211142; IPI with NR1H2 PMID:20211142; 37 more
- FSTL3: enables, IPI with ADAM12 PMID:15574124; IPI with ADAM8 PMID:15574124; IPI with MLLT10 PMID:17868029; IPI with UniProtKB:P07995 PMID:17878677
- MAS1: enables, IPI with FLNA PMID:26460884; IPI with CASK PMID:26617989; IPI with DLG1 PMID:26617989; IPI with GRID2IP PMID:36115835; 23 more
- LYSET: enables, IPI with GNPTAB PMID:36074821
- EBF4: enables, IPI with MAPK3 PMID:35939714
- CIDEC: enables, IPI with METTL15 PMID:32296183; IPI with ZBTB42 PMID:32296183; IPI with NR0B2 PMID:32296183; IPI with UFSP1 PMID:32296183; 2 more
- PPP1R16B: enables, IPI with RPSA PMID:16263087; IPI with PPP1CA PMID:16263087; IPI with MSN PMID:18586956; IPI with PPP1CB PMID:18586956; 52 more
- HTR2C: enables, IPI with UniProtKB:O88910 PMID:14988405; IPI with MTNR1B (occurs in plasma membrane) PMID:25770211; IPI with HTR2A PMID:28258217; IPI with HTR2B PMID:28258217; 35 more
- SIX2: enables, IPI with RELA PMID:30894749; IPI with TLE3 PMID:32296183; IPI with TLE5 PMID:32296183; IPI with CLIP4 PMID:32296183
- GCFC2: enables, IPI with TFIP11 PMID:24304693; IPI with TFIP11 PMID:32296183
- ZNF707: enables, IPI with MDFI PMID:16189514; IPI with MDFI PMID:19447967; IPI with CCNDBP1 PMID:25416956; IPI with KRTAP10-5 PMID:25416956; 9 more
- RTL10: enables, IPI with VDAC1 PMID:23055042; IPI with BAX PMID:23055042; IPI with BCL2L1 PMID:23055042; IPI with MCL1 PMID:23055042; 4 more
- CNTNAP1: enables, IPI with NCK1 PMID:17474147
- SMO: enables, IPI with KIF7 PMID:19592253; IPI with DRC4 PMID:21659505
- CCS: enables, IPI with SOD1 PMID:12968035; IPI with XIAP PMID:20154138; IPI with SOD1 PMID:22508683; IPI with XIAP PMID:22508683; 8 more
- HERC5: enables, IPI with UniProtKB:P03495 PMID:20133869; IPI with IRF3 PMID:20308324
- AASDHPPT: enables, IPI with TRAF2 PMID:16189514; IPI with FASN PMID:18022563; IPI with USP22 PMID:19615732; IPI with TRAF2 PMID:25416956; 8 more
- ARHGAP15: enables, IPI with DHPS PMID:28514442; IPI with DHPS PMID:33961781
- RPL23A: enables, IPI with NAP1L1 PMID:23414517; IPI with LRRK2 PMID:24725412; IPI with UniProtKB:P19712-PRO_0000038050 PMID:24965446; IPI with SF3B1 (occurs in nucleus) PMID:30021884; 8 more
- CLEC2D: enables, IPI with KLRB1 PMID:21572041; IPI with CLRN2 PMID:32296183; IPI with TSPAN4 PMID:32296183; IPI with GPR42 PMID:32296183; 28 more
- FUT9 (fucosyltransferase 9): enables, IPI with FKBP14 PMID:28514442; IPI with HSF2BP PMID:32296183; IPI with CLRN1 PMID:32296183; IPI with GOLM1 PMID:32296183; 1 more
- FRZB: enables, IPI with CYSRT1 PMID:32296183
- ZWINT: enables, IPI with ZW10 PMID:15485811; IPI with MIS12 PMID:15502821; IPI with NDC80 PMID:15824131; IPI with ZW10 PMID:15824131; 24 more
- GLS (glutaminase): enables, IPI with ATCAY PMID:16899818
- PRSS35: enables, IPI with C1QBP PMID:27499296
- MTERF3: enables, IPI with ARL6IP1 PMID:25416956; IPI with AGTRAP PMID:25416956; IPI with FUNDC1 PMID:25416956; IPI with CMTM5 PMID:25416956; 23 more
- ERLEC1: enables, IDA PMID:16531414; IPI with UniProtKB:Q8K1S7 PMID:16531414; IPI with HSPA5 PMID:18264092; IPI with SYVN1 PMID:18264092; 5 more
- GGT6: enables, IPI with ENTPD3 PMID:32296183; IPI with BMP10 PMID:32296183; IPI with UniProtKB:Q08AM2 PMID:32296183; IPI with GRINA PMID:32296183; 5 more
- LUC7L2: enables, IPI with MAP1LC3B PMID:16169070; IPI with MAP1LC3B PMID:20562859; IPI with MAP1LC3B PMID:21900206; IPI with SRPK2 PMID:23602568; 21 more
- FIGNL1: enables, IPI with RAD51 PMID:23754376; IPI with SPIDR PMID:23754376; IPI with ITGB1BP1 PMID:25416956; IPI with FIRRM PMID:26496610; 7 more
- IPPK: enables, IPI with UBTF PMID:23203802; IPI with TCOF1 PMID:23203802
- UBE2J1: enables, IPI with SYVN1 PMID:19690564; IPI with SYVN1 PMID:22119785; IPI with SYVN1 PMID:28827405; IPI with LY6G6C PMID:32296183; 35 more
- UPP2: enables, IPI with SIAH1 PMID:25416956; IPI with UniProtKB:A0A0S2Z6U5 PMID:26871637; IPI with UniProtKB:Q6FHY5 PMID:26871637; IPI with SIAH1 PMID:26871637; 2 more
- ALOX12: enables, IPI with LMNA (occurs in nucleus) PMID:10727209; IPI with KRT5 (occurs in perinuclear region of cytoplasm) PMID:10727209
- DACH1: enables, IPI with NCOR1 PMID:14525983; IPI with SMAD4 PMID:14525983; IPI with NAGK PMID:16189514; IPI with TCERG1 PMID:20956529; 16 more
- GNAI1: enables, IPI with GPSM2 PMID:15537540; IPI with NUMA1 PMID:15537540; IPI with RGS1 PMID:18434541; IPI with RGS14 PMID:21988832; 15 more
- EAF2: enables, IPI with TFPT PMID:17395368; IPI with PSME3 PMID:21516116; IPI with HIF1A PMID:24421387; IPI with TRIM23 PMID:25416956; 5 more
- INO80: enables, IPI with YY1 PMID:18026119; IPI with ACTR5 (occurs in chromatin) PMID:19014934; IPI with DDB1 PMID:20855601; IPI with ACTR5 (occurs in chromatin) PMID:20855601; 10 more
- OPRK1 (opioid receptor kappa 1): enables, IPI with GABARAPL1 PMID:16431922; IPI with APLNR (occurs in plasma membrane) PMID:22200678; IPI with APLNR (occurs in plasma membrane) PMID:31668922; IPI with NKG7 PMID:32296183; 3 more
- SESTD1 (SEC14 and spectrin domain containing 1): enables, IPI with CTNNB1 PMID:20164195; IPI with TRPC4 PMID:20164195; IPI with TRPC5 PMID:20164195; IPI with STMN1 PMID:25416956; 13 more
- DNPEP: enables, IPI with MPP1 PMID:25416956; IPI with LNX1 PMID:25416956; IPI with SCAF8 PMID:28514442; IPI with LNX1 PMID:29892012; 3 more
- VDAC1: enables, IPI with UniProtKB:P0C0U1 PMID:16201016; IPI with SLC25A5 PMID:19130895; IPI with SLC25A6 PMID:21370995; IPI with SLC25A6 (occurs in mitochondrion) PMID:21370995; 25 more
- PRKAR1A: enables, IPI with UniProtKB:P03259-2 PMID:11414803; IPI with PRKACA PMID:15655353; IPI with RFC2 PMID:15655353; IPI with AKAP19 PMID:16189514; 36 more
- ZIM3: enables, IPI with RING1 PMID:32296183; IPI with LMO3 PMID:32296183
- KDELR3: enables, IPI with TSPAN2 PMID:32296183
- METTL21C: enables, IPI with ELOC PMID:25416956; IPI with BCKDK PMID:28514442; IPI with ELOC PMID:31515488; IPI with ELOC PMID:32296183; 1 more
- DSG1: enables, IPI with PKP2 PMID:11790773; IPI with JUP PMID:19136012; IPI with DSP PMID:19136012; IPI with DSG1 PMID:19136012; 7 more
- ELOVL6: enables, IPI with CERS2 PMID:20937905; IPI with HMOX1 PMID:32296183; IPI with LCP2 PMID:32296183; IPI with RTP2 PMID:32296183
- TMEM54: enables, IPI with GPR37L1 PMID:32296183; IPI with UPK1B PMID:32296183; IPI with KCNK5 PMID:32296183; IPI with CD3G PMID:32296183; 19 more
- EHD2: enables, IPI with EHD4 PMID:17233914; IPI with EHD1 PMID:17233914; IPI with EHD3 PMID:17233914; IPI with EHD2 PMID:17233914; 1 more
- SRSF10 (serine and arginine rich splicing factor 10): enables, IPI with SFN PMID:15778465; IPI with SRSF1 PMID:22365833; IPI with SRPK2 PMID:23602568; IPI with YTHDC1 PMID:26876937; 16 more
- RIPOR2: enables, IPI with RHOA PMID:21988832; IPI with RHOA PMID:23241886; IPI with DYSF PMID:24687993; IPI with MYOF PMID:24687993; 6 more
- JAG2: enables, IPI with GFI1B PMID:16713569; IPI with VASN PMID:33961781; IPI with VASN PMID:35922511
- CCZ1: enables, IPI with MON1A PMID:23084991
- TSLIG1: enables, IPI with RTCB PMID:24870230; IPI with GPANK1 PMID:32296183; IPI with HIP1 PMID:32814053; IPI with KLF11 PMID:32814053; 7 more
- CXXC1: enables, IPI with SETD1A PMID:17998332; IPI with PTEN PMID:21653829; IPI with TP53 (occurs in nucleus) PMID:23870121; IPI with RBBP5 (occurs in nucleus) PMID:23870121; 7 more
- SENP1: enables, IPI with SUMO2 PMID:17099698; IPI with SUMO1 PMID:17099698; IPI with MTA1 PMID:21965678; IPI with SUMO1 PMID:22878415; 2 more
- TRMT2B: enables, IPI with ERCC1 PMID:25416956
- C1QTNF9: enables, IPI with C1QTNF9B PMID:19666007; IPI with C1QTNF9B PMID:28514442; IPI with C1QTNF9B PMID:33961781; IPI with C1QTNF9B PMID:40205054
- TMCO6: enables, IPI with UBQLN1 PMID:16189514; IPI with UBQLN1 PMID:25416956; IPI with ZNF511 PMID:32296183; IPI with UBQLN1 PMID:32296183; 2 more
- PLD6: enables, IPI with MIGA2 PMID:26711011; IPI with MIGA1 PMID:26711011; IPI with GK2 PMID:28852571
- NEK8: enables, IPI with HSP90AB1 PMID:22939624; IPI with NPHP3 PMID:23418306; IPI with NUDCD2 PMID:25036637; IPI with TCF4 PMID:25416956; 14 more
- L3MBTL2: enables, IPI with STAM2 PMID:16189514; IPI with MEAF6 PMID:16189514; IPI with HDAC3 PMID:20385135; IPI with MAX PMID:24981860; 55 more
- LOXL4: enables, IPI with TRIP13 PMID:16189514; IPI with TRIP13 PMID:19060904; IPI with KDM1A PMID:23455924; IPI with PRMT6 PMID:23455924; 19 more
- ARHGAP25: enables, IPI with CCT6A PMID:32814053; IPI with VDAC2 PMID:32814053; IPI with CDHR3 PMID:32814053; IPI with MAGEB6 PMID:32814053
- ABCC4: enables, IPI with SNX27 PMID:22411990; IPI with SCRIB PMID:24550280; IPI with MPP1 PMID:29146910; IPI with NHERF2 PMID:33961781; 38 more
- ASAP3: enables, IPI with CRK PMID:19380743; IPI with REL PMID:25416956; IPI with UBE3A PMID:25416956; IPI with TFCP2 PMID:25416956; 7 more
- DNAAF6: enables, IPI with BTAF1 PMID:25416956; IPI with CDKL3 PMID:25416956; IPI with CCAR1 PMID:25416956; IPI with KAT5 PMID:25416956; 14 more
- TFG (trafficking from ER to golgi regulator): enables, IPI with PLSCR1 PMID:16189514; IPI with CFTR PMID:17110338; IPI with SEC16B PMID:21478858; IPI with VPS37C PMID:25416956; 65 more
- ARL6IP6: enables, IPI with CLRN2 PMID:32296183; IPI with MGST3 PMID:32296183; IPI with GJA8 PMID:32296183; IPI with TBXA2R PMID:32296183; 11 more
- NGB: enables, IPI with TDO2 PMID:25416956; IPI with REL PMID:25416956; IPI with VAC14 PMID:25416956; IPI with C1orf94 PMID:25416956; 14 more
- ECE1: enables, IPI with CLK2 PMID:25416956; IPI with KRTAP10-5 PMID:25416956; IPI with CYSRT1 PMID:32296183; IPI with CLK2 PMID:32296183; 2 more
- NTSR1: enables, IPI with NTS PMID:17620610; IPI with NTS PMID:23597562; IPI with RAMP3 (occurs in plasma membrane) PMID:33961781; IPI with RAMP1 (occurs in plasma membrane) PMID:39083597; 1 more
- C1QA: enables, IPI with C1QB PMID:12960167; IPI with C1QB PMID:21054788; IPI with UBQLN2 PMID:21988832; IPI with C1QBP (occurs in cell surface) PMID:28018340; 6 more
- KRT31 (keratin 31): enables, IPI with UniProtKB:A0A1B0GWI1 PMID:25416956; IPI with UniProtKB:A6NFR6-4 PMID:25416956; IPI with PRR19 PMID:25416956; IPI with HGS PMID:25416956; 448 more
- C2CD5: enables, IPI with PICK1 PMID:32296183
- PACC1: enables, IPI with TMEM147 PMID:28514442; IPI with PLP2 PMID:32296183; IPI with CTXN3 PMID:32296183; IPI with SEC22A PMID:32296183; 3 more
- SH2D3C: enables, IPI with BCAR1 PMID:22081014; IPI with MET PMID:24728074; IPI with KIT PMID:24728074; IPI with BCAR1 PMID:33961781; 21 more
- ACSM2B: enables, IPI with MAGEA11 PMID:32296183
- PRKACA: enables, IPI with GSK3B PMID:11035810; IPI with PRKAR2A, AKAP14 PMID:12475942; IPI with AKIP1 PMID:15630084; IPI with PRKAR1A PMID:15655353; 111 more
- CCPG1: enables, IPI with GABARAP PMID:25126726; IPI with GABARAP PMID:31006538
- TENT4B: enables, IPI with CPEB1 PMID:28383716
- EDAR: enables, IPI with EDA PMID:11035039; IPI with EDA PMID:11039935; IPI with EDA PMID:27144394; IPI with SGTA PMID:32296183; 3 more
- EPB41L5: enables, IPI with CRB1 PMID:17920587; IPI with CRB1, PALS1 PMID:17920587; IPI with CRB2 PMID:17920587; IPI with PALS1 PMID:17920587; 1 more
- AAK1: enables, IPI with ATP13A2 PMID:22645275
- PEPD: enables, IPI with ATXN1 PMID:16713569; IPI with TERF1 PMID:21044950; IPI with ATXN1 PMID:32814053
- IAPP: enables, IPI with IDE PMID:17051221; IPI with CALCR PMID:22500019; IPI with BACE1 PMID:26840340; IPI with BACE2 PMID:26840340
- ZDHHC21: enables, IPI with PGRMC2 PMID:32296183; IPI with MUC1 PMID:32296183; IPI with AQP6 PMID:32296183; IPI with RNASEK PMID:32296183; 7 more
- SOX30: enables, IPI with CFAP206 PMID:21516116; IPI with AHCYL1 PMID:25416956; IPI with FLI1 PMID:25416956; IPI with CFAP206 PMID:25416956; 1 more
- MLN: enables, IPI with TTC19 PMID:32296183; IPI with TMX2 PMID:32296183
- THRA: enables, IPI with UniProtKB:Q9JLI4 PMID:10866662; IPI with CEP76 PMID:21516116; IPI with L3MBTL3 PMID:25416956; IPI with AMOTL2 PMID:25416956; 8 more
- TEPSIN (TEPSIN adaptor related protein complex 4 accessory protein): enables, IPI with AP4B1 PMID:22472443; IPI with AP4M1 PMID:26496610; IPI with AP4E1 PMID:26496610; IPI with AP4E1 PMID:26542808; 131 more
- KIR2DL4: enables, IPI with HLA-G PMID:16366734; IPI with ARRB2 PMID:18604210; IPI with TRIP6 PMID:25416956; IPI with RBPMS PMID:25416956; 5 more
- C1QL1 (complement C1q like 1): enables, IPI with C1QTNF8 PMID:19666007
- STARD10: enables, IPI with PRMT6 PMID:23455924
- TMEM38B: enables, IPI with AQP1 PMID:32296183
- BCL11B: enables, IPI with SUV39H1 PMID:17245431; IPI with HDAC1 PMID:17245431; IPI with HDAC2 PMID:17245431; IPI with HDAC1 PMID:23752268; 3 more
- SCN1B: enables, IPI with SCN8A PMID:26900580; IPI with SCN4A PMID:30190309
- TTC8: enables, IPI with PCM1 PMID:14520415; IPI with CCDC28B PMID:16327777; IPI with BBS9 PMID:17574030; IPI with DISC1 PMID:18762586; 6 more
- MRNIP: enables, IPI with NBN PMID:27568553; IPI with MRE11 PMID:27568553; IPI with RAD50 PMID:27568553; IPI with PSMB1 PMID:32296183; 8 more
- C1orf94: enables, IPI with DAZAP2 PMID:16189514; IPI with MAPK1IP1L PMID:16189514; IPI with RBPMS PMID:16189514; IPI with ATXN1 PMID:16713569; 107 more
- EXOC8: enables, IPI with KRT19 PMID:16189514; IPI with USHBP1 PMID:16189514; IPI with BLOC1S6 PMID:16189514; IPI with BECN1 PMID:21241894; 79 more
- PCED1B: enables, IPI with NOTCH2NLA PMID:25416956; IPI with S100PBP PMID:33961781
- RBPJL (recombination signal binding protein for immunoglobulin kappa J region like): enables, IPI with UniProtKB:Q6FHY5 PMID:32296183
- THEMIS (thymocyte selection associated): enables, IPI with GRB2 PMID:21189249; IPI with PRMT6 PMID:23455924; IPI with LCK PMID:23460737; IPI with PLCG1 PMID:23460737; 8 more
- BPTF (bromodomain PHD finger transcription factor): enables, IPI with SMARCA1 PMID:14609955; IPI with RBBP4 PMID:14609955; IPI with SMARCA1 PMID:15640247; IPI with UniProtKB:P62805 PMID:21596426; 4 more
- UTP14A (UTP14A small subunit processome component): enables, IPI with GADD45G PMID:15383276; IPI with HTT PMID:15383276; IPI with LDOC1 PMID:16189514; IPI with GADD45G PMID:21900206; 17 more
- HNRNPD: enables, IPI with LDHAL6B PMID:12107167; IPI with SYNCRIP PMID:12674497; IPI with YBX1 PMID:12674497; IPI with IGF2BP2 PMID:12674497; 18 more
- BCAT2: enables, IPI with HSPD1 PMID:28514442; IPI with YBEY PMID:28514442; IPI with HSPD1 PMID:29568061; IPI with HSPD1 PMID:33961781; 3 more
- CENPL: enables, IPI with FAM9B PMID:25416956
- KDM4D: enables, IPI with CEP76 PMID:32296183
- TMEM170A: enables, IPI with RTN4 PMID:26906412
- CTXN3: enables, IPI with FFAR3 PMID:32296183; IPI with TMPRSS2 PMID:32296183; IPI with GPR42 PMID:32296183; IPI with AQP9 PMID:32296183; 54 more
- HLA-DMA: enables, IPI with HLA-DMB PMID:21131964; IPI with HLA-DMB PMID:23222639
- TFEB: enables, IPI with MITF PMID:15507434; IPI with SUMO1 PMID:15507434; IPI with MTOR PMID:22343943; IPI with YWHAE PMID:28514442; 6 more
- DHX32: enables, IPI with FAM161A PMID:25416956; IPI with FAM161A PMID:27107012; IPI with FAM161A PMID:31515488; IPI with FAM161A PMID:32296183
- ATP5PB: enables, IPI with LGALS3 PMID:19016746; IPI with ATP5PD (occurs in nucleus) PMID:19688755; IPI with ATP5F1A (occurs in nucleus) PMID:19688755; IPI with ATP5F1A (occurs in nucleus) PMID:27499296; 14 more
- KLHL38: enables, IPI with HSP90AB1 PMID:22939624; IPI with HSP90AB1 PMID:25036637; IPI with NUDCD3 PMID:25036637; IPI with TADA2A PMID:25416956; 90 more
- AKAP12: enables, IPI with PRKAR2A PMID:16642035; IPI with EGFR PMID:20029029; IPI with CTNNB1 PMID:20195357; IPI with FHL1 PMID:21900206; 5 more
- MAF: enables, IPI with BACH1 PMID:20102225; IPI with UniProtKB:P0C746 PMID:20102225; IPI with ATF4 PMID:20102225; IPI with MAFB PMID:20102225; 2 more
- PXN: enables, IPI with ITGA4 PMID:10604475; IPI with UniProtKB:P06931 PMID:10814581; IPI with CEACAM1 PMID:11035932; IPI with UniProtKB:Q09463 PMID:12861019; 44 more
- APOBEC3F: enables, IPI with APOBEC3G PMID:16699599; IPI with AGO3 PMID:22915799; IPI with AGO2 PMID:22915799; IPI with AGO1 PMID:22915799
- NSMCE3: enables, IPI with NSMCE1 (occurs in nucleus; occurs in Smc5-Smc6 complex) PMID:18086888; IPI with SMC6 (occurs in Smc5-Smc6 complex) PMID:18086888; IPI with PJA1 PMID:20864041; IPI with NSMCE1 (occurs in nucleus; occurs in Smc5-Smc6 complex) PMID:20864041; 20 more
- THAP11: enables, IPI with PSMC5 PMID:18330356; IPI with HCFC1 PMID:18585351; IPI with UniProtKB:P70677 PMID:18585351; IPI with CTBP1 PMID:21988832; 7 more
- TTLL7 (tubulin tyrosine ligase like 7): enables, IPI with LMO4 PMID:32296183
- IL17RC: enables, IPI with TRAF3IP2 PMID:24120361; IPI with IL17A PMID:28827714; IPI with IL17F PMID:28827714
- TLR1: enables, IPI with TLR10 PMID:15728506; IPI with TLR2, CD14 PMID:16880211; IPI with TLR2 PMID:23155421; IPI with TLR10 PMID:23155421; 2 more
- AUNIP: enables, IPI with AURKA PMID:20596670; IPI with NIN PMID:20596670; IPI with TRIM68 PMID:28514442; IPI with RBBP8 PMID:29042561; 10 more
- NCR3LG1: enables, IPI with NCR3 (occurs in plasma membrane) PMID:19528259; IPI with NCR3 (occurs in plasma membrane) PMID:21422170; IPI with NCR3 (occurs in plasma membrane) PMID:21444796; IPI with NCR3 (occurs in plasma membrane) PMID:22807449; 12 more
- VDAC2: enables, IPI with FAM162A PMID:15082785; IPI with HTT PMID:17500595; IPI with ZP3 PMID:23355646; IPI with ZP2 PMID:23355646; 32 more
- ITGB5: enables, IPI with CCN3 PMID:15611078; IPI with ITGAV PMID:1694173; IPI with SRC, LEPR PMID:19910644; IPI with ANGPTL4 PMID:21397862; 20 more
- MED1: enables, IPI with VDR PMID:12403843; IPI with GATA1 PMID:17132730; IPI with VDR PMID:17254542; IPI with RARA PMID:17641689; 26 more
- SNX19: enables, IPI with PTPRN PMID:16273344
- FXYD5: enables, IPI with UniProtKB:O52302 PMID:20374249
- ZNF205: enables, IPI with UBQLN4 PMID:16713569; IPI with GOLGA6L9 PMID:32296183; IPI with TNS2 PMID:32296183; IPI with TSGA10 PMID:32296183; 2 more
- COL4A5: enables, IPI with NEMP1 PMID:32296183; IPI with FFAR2 PMID:32296183; IPI with CLDN7 PMID:32296183; IPI with CD79A PMID:32296183; 24 more
- SYTL4: enables, IPI with ZBTB7B PMID:25416956; IPI with FXR2 PMID:25416956; IPI with CEP70 PMID:25416956; IPI with HMG20A PMID:25416956; 23 more
- GSS: enables, IPI with TERF1 PMID:21044950
- MTREX: enables, IPI with MPHOSPH6 PMID:15231747; IPI with ZCCHC8 PMID:16263084; IPI with NVL PMID:16782053; IPI with MPHOSPH6 PMID:17412707; 15 more
- CCL5: enables, IPI with CCR5 PMID:23480650; IPI with CCL24 PMID:28381538; IPI with CCL21 PMID:28381538; IPI with CXCL11 PMID:28381538; 25 more
- RAB8B: enables, IPI with OPTN PMID:17646400; IPI with MICAL1 PMID:32344433
- RAB4A: enables, IPI with RBSN PMID:16034420; IPI with RABGAP1 PMID:17562788; IPI with GDI1 PMID:19570034; IPI with GDI2 PMID:19570034; 18 more
- FBXW11 (F-box and WD repeat domain containing 11): enables, IPI with NFKBIA PMID:12482991; IPI with IFNAR1 PMID:14532120; IPI with NFKBIA PMID:14743216; IPI with NFKBIB PMID:14743216; 43 more
- TMPRSS4: enables, IPI with SYNE4 PMID:25416956; IPI with KASH5 PMID:25416956; IPI with TMEM79 PMID:25416956; IPI with CLEC7A PMID:25416956; 10 more
- GTF2H2: enables, IPI with ERCC2 PMID:11445587; IPI with GTF2H5 PMID:16669699; IPI with COPS2 PMID:17438371; IPI with GTF2H5 PMID:19172752; 14 more
- CFHR4: enables, IPI with CRP PMID:19084272; IPI with C3 PMID:20042240; IPI with CRP PMID:20042240; IPI with CFB PMID:22518841; 6 more
- ACKR5: enables, IPI with RAMP1 (occurs in plasma membrane) PMID:39083597; IPI with RAMP2 (occurs in plasma membrane) PMID:39083597; IPI with RAMP3 (occurs in plasma membrane) PMID:39083597
- IFNAR1: enables, IPI with STAT2 PMID:12220192; IPI with FBXW11 PMID:14532120; IPI with TYK2 PMID:24704786; IPI with LAPTM4B PMID:32296183; 6 more
- SEM1: enables, IPI with BRCA2 PMID:10373512; IPI with BRCA2 PMID:16205630; IPI with UniProtKB:A6NKF1 PMID:16239144; IPI with LENG8 PMID:16239144; 19 more
- PRUNE1: enables, IPI with NME1 PMID:10602478; IPI with NME1 PMID:17906697; IPI with CXorf66 PMID:33961781
- BANK1: enables, IPI with LYN PMID:11782428; IPI with BLK (occurs in cytoplasm) PMID:21978998; IPI with PSAP PMID:23555801; IPI with XRCC6 PMID:23555801
- MAPK8IP2: enables, IPI with EGFR PMID:16273093; IPI with ERBB2 PMID:16273093; IPI with LRRK2 PMID:20173330; IPI with EGFR PMID:24658140; 13 more
